mmu-miR-449c-3p
Mus musculus, DIANA-TarBase v9

Targets supported by HITS-CLIP (6):
Alg6 Hbegf Kbtbd2 Nbeal2 Srrt Tnrc6a
